# phospholipid translocation (GO:0045332)

Organism: Caenorhabditis elegans
Source: WormEnrichr library GO Biological Process GeneRIF
Set type: genes linked to the term through PubMed papers that mention both

Genes (24):
- arf-6 (ADP-ribosylation factor 6)
- mtm-9 (Myotubularin-related protein 9)
- unc-108 (Ras-related protein Rab-2)
- csnk-1 (Casein kinase I gamma)
- dnpp-1 (Aspartyl aminopeptidase)
- ppk-1 (PIPK domain-containing protein)
- alx-1 (Apoptosis-linked gene 2-interacting protein X 1)
- mtm-3 (Phosphatidylinositol-3,5-bisphosphate 3-phosphatase MTMR3)
- unc-104 (Kinesin-like protein unc-104)
- wah-1 (Pyr_redox_2 domain-containing protein)
- rab-10 (Ras-related protein Rab-10)
- gon-2 (LSDAT_euk domain-containing protein;Transient receptor potential channel)
- tat-1 (Phospholipid-transporting ATPase tat-1)
- cnt-1 (ANK_REP_REGION domain-containing protein;Arf-GAP with coiled-coil, ANK repeat and PH domain-containing protein 2;Truncated cnt-1)
- mtm-6 (Phosphatidylinositol-3,5-bisphosphate 3-phosphatase MTMR6;phosphatidylinositol-3,5-bisphosphate 3-phosphatase)
- ttx-7 (Inositol monophosphatase ttx-7)
- num-1 (Numb-related protein 1;PID domain-containing protein)
- mig-14 (Protein wntless homolog)
- age-1 (Phosphatidylinositol 3-kinase age-1)
- ipla-1 (Intracellular phospholipase A1)
- sorf-2 (Suppressor of organelle fusion 2)
- par-1 (Serine/threonine-protein kinase par-1)
- sorf-1 (Suppressor of organelle fusion 1)
- gtl-1 (TRPM SLOG domain-containing protein)
